procaine
Homo sapiens, DrugCentral

Targets (7):
- CHRNA1 (cholinergic receptor nicotinic alpha 1 subunit): pIC50 4.342; ion channel
- CHRNB1 (cholinergic receptor nicotinic beta 1 subunit): pIC50 4.342; ion channel
- CHRND (cholinergic receptor nicotinic delta subunit): pIC50 4.342; ion channel
- GRIN3A (glutamate ionotropic receptor NMDA type subunit 3A): pIC50 3.529; ion channel
- HTR3A (5-hydroxytryptamine receptor 3A): pIC50 5.569; ion channel
- RYR1 (ryanodine receptor 1): pIC50 2.222; ion channel
- SCN10A (sodium voltage-gated channel alpha subunit 10): blocker; mechanism of action; ion channel
